Organism: Drosophila melanogaster
Source: Alliance of Genome Resources curated wild-type expression

Genes expressed here (1):
- Pdf (Pigment-dispersing factor): (larval stage, immunohistochemistry) PMID:9087517

Structure: larval Pdf neuron close to calyx
Larval Pdf (FBgn0023178) expressing interneuron whose cell body lies in a cluster within the dorsal cortex. Pdf expression begins late in L1. Its process project into the median ventral brain dorsolateral to the esophagus. There are two to four of these neurons per cluster.
Identifier: FBbt:00100168
Synonyms: larval PDFCa
Parent terms: is a supraesophageal ganglion neuron; is a larval interneuron; is a neurosecretory cell of larval brain; is a larval Pdf neuron
